Organism: Bos taurus
Source: Gene Ontology annotations
Aspect: biological process
Evidence codes: IEA electronic annotation

Genes annotated directly: involved in, IEA (4):
- DCK (deoxycytidine kinase)
- UCK2 (uridine-cytidine kinase 2)
- UCK1 (uridine-cytidine kinase 1)
- UCKL1 (uridine-cytidine kinase 1 like 1)

GO term: CMP biosynthetic process
The chemical reactions and pathways resulting in the formation of CMP, cytidine monophosphate.
Identifier: GO:0009224
Synonyms: CMP anabolism; CMP biosynthesis; CMP formation; CMP synthesis
Parent terms: is a pyrimidine ribonucleoside monophosphate biosynthetic process; is a pyrimidine ribonucleotide biosynthetic process; is a CMP metabolic process
